Organism: Homo sapiens
Source: ChEA3, Enrichr query co-occurrence library
Content: the 300 genes that most often appear with the factor in gene lists submitted for enrichment analysis

Co-occurring genes (299):
ESRP1, FZR1, EPCAM, HOOK1, NCOA3, CHEK2, EHF, MAL2, RAB25, PRSS8, KRT8, DSP, KRT19, ELF3, HOOK2, KRT18, ERBB3, AURKB, GATA3, AP1M2, LAD1, CLDN4, SPINT1, ST14, FGFR2,
CLDN7, RBM47, TACSTD2, IRF6, SOX9, PTP4A3, PXDN, LAMC2, KLF5, LRIG1, CGN, FOXA1, GRB7, TMPRSS2, CDH15, BHLHE40, KRT7, CLDN3, CHD6, TINAGL1, CELSR1, GALNT3, REXO2, ZFHX3, FXYD3,
SPINT2, EFNB2, MYO5B, EGR1, NFIB, OVOL2, KLF4, ESRP2, EPN3, COBL, PPL, MYO5C, WWC1, NR2F2, ANK3, RIPK4, GATD3, TFAP2C, DSG2, GDF15, TPD52, EGFR, MLPH, CD9, MPZL2,
ANXA3, DSC3, NAV2, TFAP2A, MECOM, TBX3, ALDH1A3, CDC50B, SHROOM3, GPRC5A, MLF2, IGF1R, MAP7, THBS1, PKP3, TFCP2L1, PMEPA1, ID1, DDIT4, ATP1B1, PTPRF, CCND1, SHANK2, AHNAK, LGALS12,
ID2, FOS, KIAA1217, POLR1G, CSTB, MYC, RASEF, SEMA6A, MARVELD3, TRPS1, DLEC1, PBX1, SCNN1A, PERP, SOX4, DDR1, PLPPR3, SEMA3C, BCL11A, MYB, MYOF, SGK1, IGFBP3, ATP8B1, KCNK1,
EFNA1, S100A11P1, JUP, JAG1, DUSP4, NDRG1, ITGB6, FOXP1, DDR2, LAMB3, OCLN, NFIA, CASZ1, ARID5B, EPAS1, TMEM125, PROM1, LRATD2, SORL1, LPAR1, FERMT1, BCL11B, FLNB, FGFR3, VSIG2,
F2RL1, CCN1, CDCP1, MRTFA, PODXL, HHAT, NEDD4L, OVOL1, SLC38A1, GRHL3, TNS3, ITGB4, EPHA2, SOX2, ANO1, SDC4, FOSL2, CDKN1A, SERPINB8, MAFB, FZD9, PROM2, JUN, PCDHB16, RUNX1,
CCN2, CYP1B1, BMP7, PATJ, RNF43, IGFBP5, EGLN3, RHPN2, CXADR, ATP2C2, MEIS1, KCNMA1, LGALS3, PRR15L, CADPS2, CBLC, TPM1, LMO7, ITGA6, EPHA1, MYH7B, GRHL1, ZFP36L1, ADGRG1, ESR1,
MACC1, NUAK1, BSPRY, PKP2, CA2, KLF6, VAV3, TSPAN1, BMP4, NR5A2, FAT1, LYPD6B, PTPRK, MAPK13, SACK1B, CD24, EZR, PRNP, NCALD, PCDH1, PDPK1, SGK3, TRIM2, MET, JARID2,
SULF2, TMC4, PHLDA1, SDC1, FOXQ1, EMP2, COL12A1, DUSP6, SLC2A1, SMAD3, WFDC2, TRIB1, ETS2, ID3, LIMCH1, AGR2, TJP2, WNT7B, THRB, CXCL12, TC2N, GREB1, CTBP2, EFNA2, MSX2,
DUSP12, DUSP5, TGFA, STC2, CRABP2, CORO2A, EMP1, TGFBI, LIPH, RND3, TOX3, IRS1, BNC2, CGNL1, IER3, GSE1, F11R, DPP4, ZBTB16, NEBL, BAIAP2L1, NRIP1, TGIF1, PRDM1, GJA1,
ABLIM1, KRT80, ASS1, FGFR1, FAM110C, MYO6, IGFBP2, SLC7A5, UTRN, LOXL2, TXNIP, EPHA4, SFRP1, TJP3, EFNA5, GATA6, PMAIP1, ARHGEF16, NIBAN1, FGFBP1, LAMA5, CRIM1, DHRS3, LSR

Transcription factor: GRHL2 (grainyhead like transcription factor 2)
